methyl-CpG binding
Sus scrofa, Gene Ontology annotations

Binding to a methylated cytosine/guanine dinucleotide.

Identifier: GO:0008327
Parent terms: is a nucleotide binding; is a sequence-specific DNA binding
Aspect: molecular function
Evidence codes: IBA biological aspect of ancestor; IEA electronic annotation; ISS sequence or structural similarity

Genes annotated directly (4):
- CXXC5 (CXXC finger protein 5): enables, IBA; IEA
- ERH (ERH mRNA splicing and mitosis factor): enables, IEA; ISS
- MECP2 (methyl-CpG binding protein 2): enables, IBA; IEA
- CXXC4 (CXXC finger protein 4): enables, IBA

Genes annotated directly: enables, IEA (17):
CDX1, CDX2, CHTOP, DNMT1, HOXB13, LHX4, LRWD1, MBD1, MBD2, MBD3, TET1, TET3, UHRF1, WDR77, ZBTB21, ZBTB33, ZBTB38
